microRNA set: RAB8B
Species: Homo sapiens
Database: miEAA, miRTarBase mature

microRNAs (61):
- hsa-miR-548c-3p
- hsa-miR-548ae-5p
- hsa-miR-548b-5p
- hsa-miR-548w
- hsa-miR-548o-5p
- hsa-miR-3678-3p
- hsa-miR-548x-5p
- hsa-miR-520f-3p
- hsa-miR-19b-3p
- hsa-miR-4720-3p
- hsa-miR-548i
- hsa-miR-101-3p
- hsa-miR-548j-5p
- hsa-miR-559
- hsa-miR-548ap-5p
- hsa-miR-361-5p
- hsa-miR-548g-5p
- hsa-miR-369-3p
- hsa-miR-19a-3p
- hsa-miR-4804-3p
- hsa-miR-200a-3p
- hsa-miR-527
- hsa-miR-93-5p
- hsa-miR-302c-3p
- hsa-miR-548am-5p
- hsa-miR-32-5p
- hsa-miR-128-3p
- hsa-miR-548ab
- hsa-miR-548ay-5p
- hsa-miR-548aq-5p
- hsa-miR-5680
- hsa-miR-548bb-5p
- hsa-miR-548d-5p
- hsa-miR-141-3p
- hsa-miR-1909-5p
- hsa-miR-548ad-5p
- hsa-miR-1468-3p
- hsa-miR-215-5p
- hsa-miR-1273h-3p
- hsa-miR-1252-3p
- hsa-miR-548aj-5p
- hsa-miR-9-5p
- hsa-miR-92a-3p
- hsa-miR-548ak
- hsa-miR-518a-5p
- hsa-miR-548f-5p
- hsa-miR-548y
- hsa-miR-3973
- hsa-miR-298
- hsa-miR-374b-5p
- hsa-miR-374a-5p
- hsa-miR-548au-5p
- hsa-miR-548as-5p
- hsa-miR-6516-3p
- hsa-miR-548aw
- hsa-miR-92b-3p
- hsa-miR-192-5p
- hsa-miR-548h-5p
- hsa-miR-548a-5p
- hsa-miR-548c-5p
- hsa-miR-548ar-5p
